Organism: Rattus norvegicus
Source: Reactome, Enrichment Map gene sets
Note: members projected from human orthologs

Genes (59):
AC109542.1 Aff4 Ccnh Ccnk Ccnt1 Ccnt2 Cdc73 Cdk7 Cdk9 Ctdp1 Ctr9 Eaf1 Eaf2 Ell Eloa Eloa-ps1 Eloa-ps3 Eloa2l Elob Eloc Ercc2 Ercc3 Gtf2f1 Gtf2f2 Gtf2h1
Gtf2h2 Gtf2h3 Gtf2h5 Iws1 Leo1 LOC120097457 LOC120097531 LOC120098305 Mllt1 Mllt3 Mnat1 Ncbp1 Ncbp2 Nelfa Nelfb Nelfcd Nelfe Paf1 Polr2a Polr2b Polr2c Polr2d Polr2e Polr2f Polr2g
Polr2i Polr2j Skic8 Ssrp1 Supt16h Supt4h1 Supt5h Supt6h Tcea1

Pathway: RNA Polymerase II Transcription Elongation
Identifier: 10184293
